Organism: Drosophila melanogaster
Source: Gene Ontology annotations
Aspect: cellular component
Evidence codes: IEA electronic annotation

Genes annotated directly (1):
- inaE (inactivation no afterpotential E): located in, IEA

GO term: dendritic spine membrane
The portion of the plasma membrane surrounding a dendritic spine.
Identifier: GO:0032591
Parent terms: is a neuron projection membrane; is a synaptic membrane; part of dendrite membrane; part of dendritic spine
